# maturation of 5.8S rRNA

Organism: Rattus norvegicus
Source: Gene Ontology annotations
Aspect: biological process
Evidence codes: IBA biological aspect of ancestor; IEA electronic annotation; ISO sequence orthology

Any process involved in the maturation of a precursor 5.8S ribosomal RNA (rRNA) molecule into a mature 5.8S rRNA molecule.

Genes annotated directly (3):
- C1d (C1D nuclear receptor corepressor): involved in, ISO
- Mphosph6 (M phase phosphoprotein 6): involved in, IBA; ISO
- Prkdc (protein kinase, DNA-activated, catalytic subunit): involved in, ISO

Genes annotated directly: involved in, IBA (5):
- Eif6 (eukaryotic translation initiation factor 6)
- Las1l (LAS1-like, ribosome biogenesis factor)
- LOC134479437 (M-phase phosphoprotein 6-like)
- LOC134479438 (M-phase phosphoprotein 6-like)
- Mak16 (MAK16 homolog)

Genes annotated directly: involved in, IEA; ISO (6):
- Mtrex (Mtr4 exosome RNA helicase)
- Exosc4 (exosome component 4)
- Nol9 (nucleolar protein 9)
- Eri1 (exoribonuclease 1)
- Bop1 (BOP1 ribosomal biogenesis factor)
- Exosc10 (exosome component 10)

Further genes annotated to more specific terms (30):
Abt1, Eri2, Eri3, Exosc1, Exosc2, Exosc3, Exosc8, Exosc9, Fcf1, Ftsj3, Kri1, LOC100359505, LOC120097744, Nop9, Npm1, Nsa2, Pes1, Pop1, Rcl1, Rpf1, Rpl37, Rpl37l1, Rpl37l4, Rpp40, Rps21,
Rrp15, Rrp9, Rrs1, Urb1, Wdr12

Identifier: GO:0000460
Parent terms: is a rRNA processing
Child terms with annotated genes: maturation of 5.8S rRNA from tricistronic rRNA transcript (SSU-rRNA, 5.8S rRNA, LSU-rRNA) (34)
